PMC7418713-media-11.xlsx-LiPSC GR1 1 up-regulated-Symbol
Homo sapiens, Enrichr library Rummagene signatures

Study: PMC7418713
Set type: gene sets mined from supplementary tables of open-access papers
Resource: https://rummagene.com/

Labelled up (27):
BBS9, GAPDH, HSPA8, SFRP1, LITAF, PPDPF, APOE, USP9X, DRAP1, BANF1, SOX2, RPS4X, DYNC2I1, STC1, FTL, PKM, TNNT1, TKT, MT-CO2, CLDN6, UGP2, MFGE8, ID1, BST2, RPS9,
NDUFS2, RPS3
